Organism: Homo sapiens
Source: Harmonizome dataset Pathway Commons Protein-Protein Interactions
Set type: interacting protein
Association: protein-protein associations from low-throughput or high-throughput protein-protein interaction data
Measurement: association by data aggregation

Genes (57):
MAD2L1BP, TERF2, FLNB, CLNS1A, TMA16, CHUK, ASCC3, NOL6, FLNA, GNL2, COPA, KRI1, YTHDF1, ERBB4, COPB2, SLC34A2, UIMC1, IFIT2, ARCN1, COPG1, NUP214, UBC, NAPA, IFRD2, UTP18,
NUP62, VWA8, COPB1, ATXN2L, DHX15, NUP188, PKN3, COPZ1, MRPL45, COPG2, HAUS7, FAF1, NUDCD1, SPG21, G3BP1, NUFIP2, DNHD1, DHX8, H2AC19, DHX38, COPE, MTHFD2, FUOM, GBA1, POGLUT1,
HAT1, USP10, RPAP2, DHX16, SPDL1, WDR36, DHX33

Gene set: DHX40
DEAH (Asp-Glu-Ala-His) box polypeptide 40. This gene encodes a member of the DExH/D box family of ATP-dependent RNA helicases that have an essential role in RNA metabolism. Alternate splicing results in multiple transcript variants. A pseudogene of this gene is found on chromosome 17.[provided by RefSeq, Oct 2009] (NCBI Entrez Gene Database, 79665)
Link: http://www.ncbi.nlm.nih.gov/gene/79665
